Organism: Mus musculus (genes given as human orthologs)
Source: Harmonizome dataset JASPAR Predicted Mouse Transcription Factor Targets 2025
Set type: transcription factor
Association: target gene-transcription factor associations predicted using known transcription factor binding site motifs
Measurement: association by computational motif search

Genes (2500):
SYCP3, PRAMEF7, SPIN2B, VN1R5, DEFA6, FBXW12, PRL, KLK1, ZNF34, MSANTD5, OR8K3, KRTAP4-5, SPOP, H2AL3, CLDN34, OR2AG2, OR5P2, ALYREF, MRGPRX1, CYP3A5, SERPINB9, MAGEA10, EIF1AY, GZMB, ZNF429,
OR4C15, IFNA7, KRTAP10-11, OR5B3, RNF26, RDH16, OAS1, OR4A16, SSX4B, TAS2R14, OR5AN1, GBP6, OR8G5, CSTA, SERPINA3, PRSS2, LOC107987479, MAGEB6, SULT2A1, KRTAP4-3, CES2, LY6S, FAM9B, RNASE3, CWC22,
SLC22A9, ACOT1, TCL1B, SERPINB6, LILRB5, CD300LF, OR5H15, KRTAP4-1, CLEC2D, CDC5L, ERVFRD-1, SLC38A1, VN1R4, POTEA, KLRC1, DPEP3, OBP2B, GSDMA, NLRP4, APOL3, PCDHB5, OR7E24, OR8H3, CD200R1, PNKD,
SKIC2, OR14C36, S100A9, OR10AG1, SGPP2, H4C15, SERPINA1, RBMY1D, SPAM1, OR10AD1, OR2Y1, NELFE, OR2H1, PRDX5, TRIM5, SLFN12L, SCD, H2AB2, OR2A14, AOC1, AAMP, ZNF845, OR5V1, SPNS1, HRNR,
NAT8, ACP4, HSD3B1, MMP1, OR9I1, CBR1, REG1B, ALDH1A1, OR10A3, LRFN3, UGT1A7, TXN2, KRTAP5-2, ZNF724, CABP2, NLRP1, CS, FPR2, PRR23B, TRIM6-TRIM34, CCL27, CSTB, DMTF1, FMO4, C4A,
HSPE1, IL22, CCNDBP1, OR4X2, SLC23A1, RETNLB, COX6A2, ISOC2, ACAD10, PAM16, SLCO1A2, TSPAN32, OR4C45, SGK3, OR10H2, MS4A6A, CCNI, ERLIN2, AK1, NIPSNAP3A, GSTM1, SIRPB1, SLC6A1, CLCA4, CCDC120,
UBE2Z, KRTAP5-11, POLRMT, CERS1, BGLAP, ATAT1, IFT70B, SPON2, OR4C46, PMPCB, HNRNPC, OR14A2, DPEP2, CES1, MEIKIN, OR5T2, H2BC13, CELA3A, CDHR5, TINAGL1, NANOS3, TTLL8, ATP6V1A, TRIM72, KRT6C,
FBXW5, TANK, DNMT3B, MX1, SPINT4, UQCR10, LDHD, LAMTOR5, TFF1, CTAG1B, OR7G1, ANG, PPP1R2B, C1R, SLC25A34, TNIP1, IDI2, OR1N1, ECI2, SERPINB3, USP7, LRP12, LHFPL3, GSDMC, CCL21,
CDH17, IPO13, NUDT16, SLC48A1, PLPPR3, NLRP9, KRTAP3-3, OR4C6, OR2T5, LTF, FZR1, TAGAP, HADH, MLXIPL, SHROOM1, ITIH3, KCTD21, SMCO2, ENO1, LCE5A, ATP1A4, MMACHC, ZNF780A, KNCN, UGT1A6,
ZNF260, KMT5A, AKR1B10, OR5AC2, ZMAT5, FABP3, MLST8, CXXC5, OR5D18, MRPS35, PLEKHS1, RNF7, LTBP3, OR5M9, GFY, CCDC178, CYP2A7, PKN1, ATP5MC3, KRT33A, LMBR1, OR4E1, SLC6A20, OR2A1, FAM81B,
UNC93A, SRP54, AADACL4, OR5K3, SEMA4F, CHIA, TTF2, KLK15, SPATA45, MIDN, SPATA31F1, HMG20B, EMX1, PSMB11, RAB25, C2CD4C, C1RL, WAS, NCKAP1L, IL11RA, SSTR5, NAA50, FGD2, EPHA2, SLC6A11,
MED12, NDUFA5, CYP24A1, DNAH7, CYP4F8, TLE2, HSD17B8, BCL7B, LYL1, SHBG, LNX1, STX6, PLIN4, SPAG8, TNFRSF10D, TCAIM, PIP5KL1, GPR143, SOX30, IARS1, GNRHR, DEFB132, SLC17A2, SPOCK2, TRIM21,
CHCHD6, TRIM56, OR5AL1, CHCHD2, CALML5, OR3A1, CHRM5, OR6B3, TCEAL6, TMEM259, ADARB1, TMEM178B, COL2A1, MFGE8, OR56B4, DOK7, FCGR2C, TEDDM1, CDH19, MTERF1, ZNF747, STRA8, CAPRIN1, OR4C12, SFT2D1,
NEK2, FSCN2, PLP2, SPINK4, TKTL2, CUL4B, PLA2G4E, ZNF233, VWA3B, FER1L5, SOS1, BCL2A1, ELOF1, HAS3, SUPT20HL2, BAG3, SEC14L4, PIP4K2C, OR2C1, FBXO39, IDUA, SLC4A3, UNG, CYP4F2, HECTD2,
ASPDH, AARS2, SLC25A2, RNF167, PLSCR1, NINJ1, CYP8B1, OR4B1, DPH1, AFG1L, SLC26A5, OR2AK2, DECR1, FRG2C, STK4, OSGIN1, CCR1, ACKR1, SULT1E1, RHOD, NUDT12, ZNF697, PNMA8B, SENP2, OR10X1,
ICAM2, TRAF4, TRAPPC8, ZBTB43, PCYT2, C6orf89, SLC27A1, CDC37, CARD14, SAXO5, EPS8L3, ADGRG3, TRAPPC12, ZNF791, TMEM92, PRR33, DEFB4B, MBD4, PRPS1L1, PADI3, MYOD1, ASB14, EMP1, ANKRD2, RP1L1,
RSPO4, TLDC2, SCO2, POU3F4, ZFPM1, SPCS3, GALNT10, TTC39A, SLC24A4, APBA2, DCAF12L2, ADAD1, ATP5MJ, SOX6, TMBIM1, KCTD11, LRRC3C, SLCO1B1, SLC12A5, TRIM23, NGRN, NRAS, ATP5F1E, PPP1R14D, OR10Q1,
SLC28A2, LY75-CD302, CMTM2, PTPN6, PCK1, SLC17A9, SGO2, XRCC3, MADCAM1, DEFB124, MEA1, GMNN, MAD2L1BP, OR2AT4, PLB1, USP44, UGT1A3, CAPN8, METTL6, DDI2, TM4SF20, OR6C1, SCAP, NISCH, SEC14L3,
TAF9, SYNGAP1, CDADC1, DEGS1, KNG1, SLC60A2, SLC6A8, TRH, TPSB2, CLSPN, HESX1, PM20D1, TBX4, ST6GALNAC2, CPSF6, TFDP2, FGD1, KANTR, FFAR4, TRIM68, FAM151B, SPG21, ADH6, CDC34, IFNL2,
MYO7A, FAM135A, MARCKS, CALCOCO2, TET3, VTA1, RXFP4, ZFAT, SLC39A13, OR11H7, GPR26, HTR1A, LPA, CDK4, PAX6, SOAT2, ACTMAP, SLC25A45, TIMM50, MCRIP2, SPRY4, MOSPD3, OR4D10, ECM1, ALDH6A1,
E2F5, VIL1, EHMT2, EXT2, IRGM, ACAA1, SNRPA1, SAXO2, EFL1, MIOX, PPP2R5B, FOXD1, SEMA4G, ENTPD8, CTDSPL2, BCL11B, L1TD1, NAGK, HOXB5, CD209, REP15, WFDC9, NUPR1, CDX1, GIPR,
RPTN, DYTN, MBOAT2, OR51T1, NR1I3, CCDC42, PXDN, GPNMB, VMAC, CFAP161, PTDSS2, FNDC4, ZMIZ2, PLIN5, AKAP9, EBF4, WDR54, KRTAP26-1, DDX59-AS1, NDUFA2, LMO3, PAX4, TGM1, SDHAF1, PSME3,
OR4F17, ZNF382, TIMP3, CLEC4C, VSIG10L, KLHL26, AGPAT5, TEX9, STC1, VEZT, LRIF1, F7, UGT3A2, SYT15, CXCR2, USP35, RIMBP2, DDX18, TBC1D17, AKT1S1, KIN, ATP5F1C, FAM236B, KLRB1, ADA,
KIAA1958, DDC, KY, GBP4, NR1D2, SAXO1, GPR34, CEACAM21, TACR1, DCST2, NCR1, SLC16A8, TIMM10B, EMC3, FANCD2, ENO3, CCDC62, INS, PAIP2, OR1A2, SLCO2A1, OR8K5, UNC13D, CTLA4, NLRP6,
GUCY2D, MYH6, SCARB1, IGFBP5, DPAGT1, OGDHL, OPN1MW3, MOCS1, ZFR2, TNXB, STEEP1, MCOLN3, ZFP2, FRRS1, OR51B6, KIDINS220, S100A13, TUBGCP6, ASPM, PI4K2A, LOC112694756, LRP6, CHST4, TLR3, MYL2,
OR7G2, CD8A, NPR2, OXSM, HLA-DMB, PCDHB4, IL36B, KRTAP13-3, TARS2, LCT, GNB3, FAM193A, NUDT2, ZNF420, VRK1, BPIFB1, YWHAB, KRT5, SERPINB1, SMG1, TAS2R10, SLIT3, SUCO, PLG, QSOX1,
MCOLN2, NLRC5, PHOSPHO2, IL17RE, CFAP210, ARX, PPP1R9B, CFB, RCAN1, BPIFC, SERPINA2, SOFU1, VCAM1, OTUD7A, RPLP2, CCL8, ANO1, NDUFAB1, ADAT3, GLIPR1L2, LRRC27, STK32C, MAPK1IP1L, KCNAB1, GABRR2,
TCN2, COMTD1, PPY, LCTL, NXF1, IL20, SLC37A1, BUB1B-PAK6, BBS4, ZP3, CDK2AP1, GPR141, BOLA1, ACOT6, PCNX4, ACHE, DQX1, BUD13, ENTHD1, SEC24C, CCR8, PLA2G5, TBL2, NDUFA9, NUDCD2,
NDRG3, CYP2J2, GPR55, MYDGF, HSPD1, TEN1, BCR, RFC2, PPP1R27, SEC31B, MSANTD4, PPP1R1C, CREB1, FCRLA, ADCY1, SP8, TRAPPC10, ATP1A3, NIPAL4, SLC39A5, PCSK4, PDE6G, SMIM35, PIKFYVE, CCL23,
PRR32, MYO1F, ATP2C2, USP47, TIGD3, HPDL, PDXK, PCDHA9, LZIC, NMNAT1, UPK3B, LGALS4, RPL35A, DRC9, SHF, TSLIG3A, TIPE2, TMEM164, TBC1D30, TLR5, SMIM22, ZNF169, EEF1A2, QRFPR, TMEM225,
CNTROB, CERS4, KRT17, FABP1, SAP30BP, OR5BS1, GPR142, LRTM3, RFC5, DSC3, C8A, ACMSD, TBC1D2B, KIF18A, METTL15, ST8SIA3, TRMU, OR6Y1, BMF, SCAND3, GNB1, CAPZA1, LIN52, ABHD2, MEGF11,
UBE2Q1, AP1G1, SLC67A2, LRAT, BLVRA, TEX38, AARD, POLR1A, POU5F1, GRK1, CCDC188, ACRV1, GBP5, SPAST, MRPS26, PDE4C, ANKRD13D, IFT54, PRSS41, CLCA2, BEX4, GCNT3, USF3, CNOT9, SNRPA,
C1QTNF5, LRTM1, EVA1C, BOLA2B, FGF16, HAVCR1, ARTN, LRRC55, ZNF579, LYST, UBQLNL, NPDC1, TEX13D, CLEC4F, DDO, ERH, EBPL, GREB1L, TBC1D13, ASB15, AKAP7, CEP120, PPP1R21, PRPF39, OR11A1,
IQCF3, ROMO1, SLC40A1, HSPA5, WDR90, GLI1, KAT2B, LAMA4, GCSH, ZNF561, OSBPL8, EMB, AJUBA, RECQL5, BLM, TSC22D4, TPGS1, MAP3K21, PRDX4, DRC10, TSPYL1, ANGEL1, DHRS7, SSR2, S100B,
TROAP, HIPK4, TSPAN4, GARIN1B, SH2D2A, FAHD2A, ADAMTS20, CAPSL, RASSF9, CXCL3, OR52R1, IBA57, OR6A2, PRNP, GRK3, MAP2K5, LLGL1, SYSRN, TEX47, SNTN, HELZ2, H2AP, CLDN7, NEUROG1, SCGB3A2,
SCO1, ADPRM, HACD4, OR52A5, CIB2, THOC7, USP38, GALNT5, UBA2, IRAG1, DTX1, ATXN2, CIMAP1A, GGT5, CTTNBP2NL, UFM1, SPAG6, GET4, NAALAD2, ZCCHC13, RIIAD1, PHF11, PPP2R3C, ADPRH, GLB1L3,
DDX19A, EIF3D, CLDN18, ERC2, TPRA1, NOL6, SHOC1, PTTG1, RPL35, GPATCH1, POLG2, TMEM115, RNASEH1, TFPI2, SAMD11, SPHK2, FMR1NB, ZNF367, FBF1, DPH7, EFCAB8, WDR83OS, IL15RA, OR9K2, SEC14L5,
IL1RN, DENND6B, RHOC, EXTL1, TRPC5OS, GPR50, PUM1, BSDC1, OR1B1, ADM, GJA5, UBL5, NSUN6, CNGA2, OR2AJ1, COL14A1, OR9Q1, ZMYND15, FAM209B, CCDC70, OR5M11, TPST1, DUSP28, TPD52L2, FAM111A,
PCSK7, P2RY4, ERAS, SEPTIN3, ST20-MTHFS, PICK1, GRIK5, CEMIP2, DIPK2B, CENPP, LHFPL6, SPATC1, RPS14, PRKAR2A, CST8, UBQLN3, DLST, ADGRF5, MYO15B, PXMP4, SPEF2, MEX3D, H1-8, OR2W3, SLC39A2,
LIMK1, GPT, LMBRD1, ATRAID, ASZ1, PHF6, UBXN8, LDHC, SRRT, FIBP, MAP3K2, MPEG1, AWAT1, FAM167A, DDX60, DDX6, MBD6, PERP, ARHGEF11, RCAN2, AQP12B, C1QTNF1, SLC66A3, UROD, TESMIN,
OR10K1, TCAF2, JPT2, PLA2G2F, STKLD1, S100A1, CCL19, NDUFB10, TLCD5, OTOS, NDUFB8, ADGRF3, COQ3, NBEAL1, AARS1, EDEM3, CRYGN, RNF225, KRTAP4-12, WDR64, PPP2CA, KIF20B, THSD7A, PPP4R3C, RAB44,
SSC4D, RAMAC, ISCA2, RNF207, TMEM74B, PSORS1C2, ACSM1, UCP3, GLYAT, PSEN1, VPS51, SDC3, PDPK1, ZFP69, BPIFA1, RHBG, UCHL3, AGXT, PLXDC1, BHMT, PLP1, MSGN1, DFFA, VPS72, PHACTR3,
PFKFB4, SYS1, PFKFB1, SAMD4B, HSD17B11, MRPL30, GDPGP1, CIB1, AHRR, MOGAT2, HFE, DENND2D, HCFC1R1, EIPR1, MSANTD2, SYTL4, PXMP2, STMN3, TSSC4, SDHB, HAL, SAA4, FRMD7, CLDN25, KLK6,
NEIL2, JARID2, CTSD, RPLP1, AIFM2, KLK10, MPG, RIMBP3C, KCNJ1, TCEAL7, TLE5, TUFT1, ZNF395, OIT3, VSTM4, ADRA2C, FUCA1, PDIA3, MTA1, UQCC5, RNF17, PLD6, TMEM86A, PRDM14, NUDT11,
GPRIN2, OPN5, ADCY8, PNPLA8, SBK2, SEPTIN12, ZNFX1, ZNF354B, DHDDS, PPP1R3B, IL24, GPR83, GADL1, CARNS1, BTBD16, TRIM40, ZNF512, APOC1, IL36G, FAM114A1, SLC25A23, SNX4, FAM110A, OR51Q1, ORM2,
FAM178B, CRB2, EIF4E1B, SH3BP1, KIFC1, DEFB130B, GBP2, HMMR, OR7A17, DNAJA4, TAS2R13, FCHSD1, ZDHHC9, GFRA4, SPDEF, SLC13A3, SPATA17, FXYD1, STS, SMIM12, CNGA4, SNX27, GOLT1A, HAVCR2, TFCP2L1,
GPR162, ERCC5, RUVBL2, TYW5, STARD4, TRIM47, FAM177A1, PDCD1, DNASE2, EML4, PADI1, HSD17B7, CEND1, MRPS25, SIGLEC16, HCAR1, GPR88, CFAP141, MVP, RAB7A, SH2D1B, RTP3, PDSS1, FCAMR, APOC3,
AQP5, INHA, DNAJC8, CPXCR1, DDX11, OR5M3, TLCD4, PLAT, EFCAB13, PRICKLE1, PCDHA2, APLN, KIF2B, STK24, ERMARD, DYNLT2, ASPN, DDTL, RABL6, SCAF1, GMFB, COQ8B, NMRAL1, CRAT, OR13H1,
BARD1, ADAM11, SMC1A, ZBBX, SLC7A6, TMC3, BTBD2, RGL3, CLEC11A, AVIL, STING1, ULK4, CCDC71, TNFRSF4, POSTN, YBX2, OR5K4, TRIM31, UQCC6, PTPMT1, RHOF, RTKN2, MARK4, NDUFAF3, PLCB2,
RUSF1, DDX27, RIBC1, DNASE1, CPNE9, KCNE3, CYP19A1, DCUN1D1, RNF19A, TNNC1, STXBP1, CAAP1, NLRP2, KRT27, ZFR, TP53TG5, F12, GDF3, ABHD10, XRCC4, TEX51, TEPSIN, ANK1, ACTL6B, SMIM19,
SLC20A2, PES1, ACOXL, TMT1A, MYOCD, HSP90B1, NPPA, PRAF2, TMEM208, MAFK, ALG12, PKMYT1, PTPRA, SLC35B2, SMIM20, SLC45A3, HEATR6, G6PC1, ITCH, ACER2, LY6G6F, HS3ST3A1, SCAMP5, ALKBH8, KIF3C,
TOMM40, MTNAP1, COIL, PDGFRA, CUL2, DTNBP1, RAB9A, TPCN2, NDUFB11, TMEM135, STMN2, OR4E2, BCL2L2, DPP3, KCNJ4, RSPH4A, GLRX, KCNA4, LGALSL, GSTP1, PTCD3, SOD3, NPPB, NIFK, ABRACL,
RBPJL, ZFP92, FAM228A, MYBPHL, B3GLCT, PPM1H, TOMM70, ARMC3, TMEM72, CYP1A2, ABTB1, SPMIP10, RWDD4, DUOXA2, SP7, GDNF, ASPHD2, CBX7, TM2D3, LIPF, CAPN3, MAPRE2, VPS35L, SNCG, GALP,
EFS, CUL1, ATP13A3, ZNF654, GPR31, VKORC1, VPS16, CORO7-PAM16, KLK12, PCDHB16, APOA5, TNP2, AEN, SLC19A3, RNF148, ACTR5, TIMP4, SH3GL3, SERPINA7, NAA10, ARHGAP4, CDY2A, LRRC4, FANCA, S1PR3,
RRP36, MPL, SND1, GRK2, EEA1, LYNX1, GMPPA, WARS2, HTATSF1, FDXACB1, FAM170B, SDCBP2, DAPK3, CFAP46, DKK4, EPHX1, SPOCK3, NVL, SERPINA9, PGAP1, ASGR2, SARAF, ACADS, CLDN1, TRIM28,
NSD1, TPX2, CHPF, TMEM198, SCUBE2, CRTAM, SUMF2, MIEF2, KERA, RAG2, CPSF3, FOXQ1, BTBD19, HEYL, SLC35F2, DIAPH1, LTV1, TEX15, CFAP36, ILDR1, MOXD1, ACTC1, LMNB2, PRPF18, SIGLECL1,
CEP72, SLC15A2, CRISP2, RGS17, MYCN, LIF, FMOD, GRIA1, SIRAL2, METAP1, CTSG, FIGNL2, MTERF2, POLR1H, PCCA, DNAH12, MNDA, SPATA31G1, TECR, MTHFD2, KMT5B, DEDD, KLF4, E4F1, CD4,
PIM3, DPP7, GP9, IRX4, CYP4V2, CYB5D2, UHRF1, STIP1, CCDC117, OR51V1, CETN1, FAM222B, PLEKHB2, ARL8A, SPACA3, LGSN, ROCK2, RCVRN, ARHGAP19, MBTPS1, SPPL2A, TTLL2, ZC3H10, KL, OPN4,
C5AR2, REG1A, RAB27A, ITIH1, AGPAT3, TEKT4, PITHD1, PEX39, PLA2G4C, TBC1D15, GML, GLT6D1, CIROP, TPM2, CYYR1, SLC16A10, PRR35, RNASE10, SLURP1, ZNF345, TCEAL1, FDX1, RNF183, OR1J1, ALX3,
GPATCH4, TPPP2, PSMG4, TIRAP, SERPINC1, MSN, PRDX3, PROK1, CTSC, HEPACAM2, VPS50, CCM2, CCDC93, ADH7, ZBTB22, TAPBP, GANC, OLIG1, APOF, IL7R, CKAP2L, GAPDHS, ZNF496, ADD2, PARP16,
UNC50, COA5, MMP28, GPCPD1, FAM76A, NDUFAF1, FSD1, MS4A10, MGAM, TM2D1, TNFRSF12A, ACOT7, ELP4, AHNAK, EGR4, BMP15, GUCY1A2, OR10A2, NELL1, PRR19, MPP7, XIAP, OR5D14, COX20, VPS25,
DRAP1, CPNE4, CFAP144, FAIM, SLC6A12, SRRM3, CD244, ANKRD9, ASIC3, FSTL1, PIANP, OIP5, NUSAP1, TMEM131, COPRS, MMP19, CXXC1, DIDO1, XKR8, PNPLA2, NOM1, KCND1, ZYG11B, H2AC4, LAMB3,
PARP10, DEFB105B, SLC7A3, USH1G, BIRC7, NR0B1, IDH3B, L3MBTL2, IL10, TTR, EYA4, STX18, CLDN4, WDR83, SLBP, SRP9, GOLGA7, IKZF4, CCDC146, AMZ2, BCAP29, KLHL40, SOX8, STON2, SPATA9,
ZSCAN18, NDEL1, ODAD2, SLC17A3, RAB34, MANSC4, OR5A2, NHEJ1, NMRK2, ANGPTL7, TTPAL, CDH24, GUCA1B, PEX11G, CALU, ARFGAP3, TSEN2, DNAJC22, RAB42, GPC1, SHISAL2A, OXNAD1, PRRX1, LSR, NECAB3,
MIER2, PROX2, SLPI, ADAM8, BDKRB2, ELOVL3, CCM2L, CAMK2N1, WWP2, FMR1, POU5F2, OR5AS1, CEACAM18, GLRX3, MAPK8IP1, OR52B4, IWS1, SNW1, DNMT3A, SASS6, SACK1E, INPP5F, IPCEF1, OPRM1, COQ10A,
CD177, NPPC, RTL8C, GADD45GIP1, SMIM30, OR4K15, SMIM39, TGIF2LY, ERRFI1, OR1J4, LRRC32, DEFB118, NHP2, TPM3, SBSN, OR5T3, HDAC3, RELL2, CHADL, OXCT1, PCMTD2, PCSK1, PRELID2, CYBRD1, GAPDH,
ITGAX, SLC2A2, DOHH, ST7L, TELO2, CFI, PMEPA1, NPAS2, SPOCD1, VPREB1, NDUFA10, UQCC2, ARNT2, DPH3, ZC3H11C, OR4C11, ACKR2, CRB3, CD28, SPMAP1, ANTXRL, CD1D, PDE11A, NUDT15, ROBO2,
SH2B2, WFDC5, BPI, TSHZ1, FBXL18, CORIN, TSR1, TBL1X, HUS1, TTC13, FNDC9, GREP1, ING3, BCKDHA, CPTP, INTS11, NAPSA, LCN6, SMIM9, DYNLT4, CMC4, CLPS, MCHR1, TOPAZ1, MALL,
C1D, FGD6, SLC22A14, GATB, SELENOI, GLS2, OR5I1, ZNF689, MYO10, CDS2, BRD3, AP5S1, LHX3, SGMS2, PKNOX1, PCBD1, KDM3B, OR6C2, AP5Z1, PACSIN1, DUSP11, RETN, RPEL1, CEP20, HEATR9,
SYT8, OR8D1, CATSPER2, SEMA6A, PCDHA3, KANSL3, ATP5MGL, NOL8, NCAPG, SUPT16H, DSEL, RIMOC1, FGF7, CLEC4M, CYP4F12, TNFSF11, PLEKHH2, PSMD9, ACKR4, EBAG9, OR2AP1, OR6C76, REPS2, TGFBR1, PDE4A,
EFNA4, EAF1, DNTT, ATP6V1B1, ACE, GABRQ, SPAAR, PSMC3IP, TDRD9, WFDC11, SLC35A4, SEMA3B, KLF1, ZNF274, SERPING1, ZNF280C, AQP2, PNMA8C, ZBTB3, CPT1A, RAB11FIP1, ACADL, EFCC1, HOXC10, SPTLC3,
CDIP1, HOXB3, NEK10, KAZALD1, THOC6, TP53INP2, LMTK3, APOL6, POLR1D, KRT82, LRRC38, ST6GALNAC5, BLNK, ZNF641, TCP10L, CD2AP, NOX4, SEC14L2, CITED4, CLEC3A, PRRX2, ZNF438, ASCL4, GCGR, ITGB6,
VWA2, BCKDK, GNAT3, AREG, SLC4A4, ITPR1, CBFA2T2, MYRF, TMEM270, OR4X1, RCSD1, IQCN, SLC36A3, TMPRSS9, SNRPN, CHMP7, HECA, AADACL3, FMN1, MED22, TMEM53, ARMH1, CIDEB, NDUFV3, GSTO2,
VIPAS39, PKN2, STMND1, ACTBL2, GPR155, SLC1A1, PANK2, TRIM54, ITGA6, TRAFD1, SKP1, SH2D7, PIGQ, NHLRC4, CLCN2, POLR2H, MLH3, RRAD, TMEM40, HSD17B1, SEPHS2, ZNF532, YPEL4, ZBTB32, ACOT13,
PALM, SEC23A, PALM3, RAET1E, MPP3, TTPA, GKN1, MKLN1, LOXHD1, CNOT10, NAA40, BEX2, SEMA4B, KIFAP3, FAM174C, PPP2R2D, GOLPH3, AGAP2, GIMAP8, ARL3, AZIN2, PPP1R3A, DPYS, THSD4, DPPA2,
EPG5, FAM3B, COX7A2, CIZ1, OMD, CYP2E1, BLOC1S5, PDHA2, GPR180, EPB41L4A, LSP1, GRAMD4, NUP42, FLYWCH2, CANT1, BRDT, DEFB119, CHGB, FTL, MPLKIP, LYZ, PPP1R42, MAGEB2, PLCB3, DDX56,
IL2RA, SERPINH1, AASDHPPT, AQP8, GALNT11, YPEL1, EVI5L, SLC9A7, MTARC2, LEPROT, RANGRF, EIF4G3, TSPO2, SORBS3, SLC5A4, TSHR, TRAPPC13, SHLD3, CCDC82, GPR157, MAP7D1, SHOC2, AHDC1, CST3, CACNA2D4,
OR5D3, MRAP, TXNL1, C5AR1, LRRC2, CD48, SPMIP2, RASSF6, TRIM43B, GPR179, DDAH2, SLC12A6, CEP135, MYBPC3, MRGPRD, DHX40, TCEAL8, FFAR1, H2AC21, OR56A3, RPS7, RABEP2, NAA30, OR4C3, C1QTNF6,
TMEM147, JAGN1, AANAT, STARD6, SPINT1, SLC25A47, SLC47A1, HRC, RNF32, LIPC, DICER1, CLNS1A, OR56B2, TAF6, EIF5A2, LUZP1, PLSCR3, ENTPD5, BBOF1, CCDC30, ENTPD3, TADA3, ARPC4-TTLL3, SLC11A2, RMC1,
PKM, EXOC2, DIPK1C, DRC1, LSAMP, ACOX1, IL1R2, TYMS, WRN, ALG11, SLC25A13, TUBG2, PFDN4, CIMIP7, SNED1, KLHL28, RAD54L, ALKBH7, CDKL5, ETS2, AURKAIP1, SLC2A7, GPR149, BMX, CRNN,
ATP7A, FKBP6, BUB1B, MSH4, GPRC6A, RNASE1, FBXO21, HERC4, RPL29, SNAP23, TENT5D, FUS, UBE2C, ANAPC7, FOXN4, TOM1, RASGEF1C, CFAP99, XPNPEP1, FGF1, IGSF23, BRCA2, SLITRK2, STOML3, GNS,
ACOT9, ENKD1, AQP7, FICD, ALKBH6, TTC36, DPF3, HPX, GABARAPL1, DEF8, CCN2, EID2, DNAH2, DMAC1, LRRC74B, GCHFR, CNTD1, PLD3, APOA1, SPSB2, NINJ2, STIMATE, HSPA8, CYFIP2, MMD,
ZNF721, SULT4A1, OR2D2, BECN2, SDR39U1, TMEM39A, CCDC9B, ERGIC1, PTBP2, SLC25A10, PEX6, CLDN5, RNF212, OMA1, LPIN2, LRGUK, KRT80, NUDT18, SLC11A1, MATN4, GGA2, SLC38A12, KCTD8, CFAP45, XTBD1,
MLYCD, OR4A47, PLEC, PWP1, OTUD6A, PPP6C, PARN, TXLNG, RIPK2, GPRIN1, TBC1D19, RIPPLY2, NUDT4, RNF227, GTPBP6, DHPS, E2F2, ARHGEF7, TUBB6, TFF3, OSTC, SPEM3, AIPL1, FOXR1, FAM13C,
TMEM252, DUSP12, LRRC69, WFDC1, RPL5, ZNF667, ITGAL, GPR68, PABIR2, RAB4A-AS1, DMWD, COLQ, KDF1, PPP1R2C, TIMM44, TCF7L2, OR52N2, RDM1, PGF, WEE2, CMPK1, ILKAP, MRPL34, PPP6R3, RND1,
SYNGR3, CHST1, GPR35, ESRP2, GPR161, AMN, LAMC3, TOGARAM1, LBP, UGT2A1, WNT10A, SRP19, NPC1L1, COQ4, DAAM1, XYLT2, LOXL2, TRIM16, SLC25A29, MROH2A, RAC2, CALCB, FOSL1, NSG1, CLK3,
SYCE2, CBLN4, USP24, SNX17, EIF2B4, TAS1R2, GPR153, SLC5A12, PROC, XKRX, LUM, GJD4, TYRP1, MIMS2, FLII, CIRBP, CHORDC1, NCK2, CRIPTO3, CCDC148, SDF2, SUPT6H, SGTB, NLN, ARHGAP18,
CRYGA, P2RX5, DEFB121, ODAM, LRRC34, C1GALT1, ITIH5, POMGNT1, SORD, ANKK1, SENP1, PIR, MRPS18B, PPP1R10, VCP, TAS2R1, CAND1, RFXANK, PLXND1, CEBPE, APOBR, SYCN, NDUFAF8, STUM, ANKRD13A,
STPG3, GIMAP5, GPX2, GTSF1L, TOP1MT, MDFIC, SMPDL3A, BIK, ATG10, RNF13, BMPR1B, CRADD, CCNB1, SPRYD4, SLC38A6, TRMT5, INPP4A, SLC43A2, EDN2, KRT25, CAPN5, B3GNT9, ZFHX2, SLC22A2, IFT80,
DENND5B, RBM18, PRRC1, ANKRD37, UCMA, JAG1, GPT2, TUFM, FAM184B, PAQR7, CAPN13, OTOP3, C1S, OCEL1, ZDHHC18, HOXA2, KDELR1, EQTN, UBAC2, MSH3, PCDHA4, RASSF2, GAD1, DHTKD1, ESYT3,
CNGB3, FZD4, TBC1D21, SCN4A, SERPIND1, ZNF878, CDKN1C, OVGP1, CPNE1, POC1A, MDN1, SCFD1, GBGT1, DHRS2, SCG2, HOXB8, AMOTL1, RNASE12, INPP5B, ZBTB8B, CHDH, IL17RB, ACSL5, PIK3R6, WDSUB1,
SLF2, SLC37A4, CARS2, XRCC1, PINLYP, RPL32, CARMIL2, MTARC1, GTPBP4, LGALS1, IFIT1B, PRKCA, BRAF, NLRP10, REC8, MYADML2, NXF3, CROCC2, CCDC22, TRIM66, LRRC18, MRPL12, DEFB125, AGBL4, CCNB2,
MTRES1, MYL11, SESN1, CEP57L1, CIMIP1, ARHGEF6, GK2, PEMT, TEX13B, PYM1, MAP4K2, TAS2R16, OR52N1, FOXO4, SPATA13, PCED1A, RNF150, KCNU1, CWC27, FAM107A, NPHP4, LMF1, CD163, UBASH3B, HPGDS,
SNAI1, DOC2A, MUSK, VPS37B, P2RX7, ANKHD1, CA5A, SMNDC1, MRM2, CARD6, RXRA, PTGES2, DYNLRB1, STK35, TUBB4B, CCDC191, MTFR1, NOXO1, DUOX2, SPIB, RLIM, KRT16, TRAK2, PLEKHB1, TMEM82,
U2SURP, SULT1A4, NAA15, MARVELD1, SIPA1, ZSCAN20, SLC22A6, WNT16, SLC6A19, TTLL9, IL22RA2, HACD3, PLEKHF1, SPI1, SCARF2, FAM110C, CPA6, ARL13A, SPA17, CERS6, CCDC200, ARHGEF5, CCDC136, NDST3, CFHR1,
CHKA, HTRA2, PPIL6, ALKBH5, PBXIP1, SPMIP4, PADI6, KCNE2, ABCG4, LDHB, ASPSCR1, FMC1-LUC7L2, MYOM3, ARHGAP45, EPHA10, SLX1A, MAP3K14, ABHD17A, DMBT1, BTBD3, MAGOHB, AHCY, CHEK2, TLR4, DNLZ,
SREK1IP1, DYSF, RAB40B, ZNF711, CYP17A1, MEDAG, CTXN2, OSBPL1A, USP25, TDRD1, GAL3ST3, ACSL4, CCT4, LDLRAD4, OTUD5, OR6C3, NDUFB1, PRSS38, LIPN, LCK, CYLC2, BAIAP3, OR52E5, BTN1A1, PABPN1L,
COPS2, FITM2, GPATCH3, SOWAHD, GALNT2, PCNA, SLC41A3, ZMYM5, MOGS, PRXL2C, FAM43B, TH, SNRPD2, KLHL13, AQP6, GNRH1, NAT9, DPF2, ARHGEF10L, PLCG1, AHCYL2, DGKK, HYOU1, INF2, BCLAF1,
RDH13, DOCK8, RRN3, AHI1, PSMB4, SNX2, ABCA4, HSPB2, HELB, KCNH8, STAT5A, SERHL2, IER2, YES1, MPND, STAP2, DDX39B, CLEC10A, UPF3A, EHMT1, DUSP8, NLRC4, CD99L2, EPCAM, KCTD2,
ATP5PD, NRSN2, CACNA2D3, NGF, TNFRSF1A, DCST1, SEPTIN2, TAC1, REXO2, WFDC10A, IZUMO2, RBBP8, BRD10, AQP11, NPRL3, ZFP62, PRMT1, SLC26A3, RASSF10, EVA1A, PHLDA1, BTNL9, EPHX4, RPRD2, DMRT3

Set: Nr2f6
nuclear receptor subfamily 2, group F, member 6.  (NCBI Entrez Gene Database, 2063)
Link: https://ncbi.nlm.nih.gov/gene/13864
